Organism: Homo sapiens
Source: Probes & Drugs

Targets (4):
- MAOB (monoamine oxidase B): cellular pActivity 6.19
- NPC1 (NPC intracellular cholesterol transporter 1): biochemical pActivity 5.85
- RAB9A (RAB9A, member RAS oncogene family): biochemical pActivity 5.6
- RORC (RAR related orphan receptor C): biochemical pActivity 5.1

Compound: PD217783
